Compound: 1-(3-methylphenyl)-3-[4-(1-oxo-2,3-dihydroisoindol-4-yl)phenyl]urea
Species: Homo sapiens
Database: DSigDB
Evidence: kinase inhibitor profiling, Roche panel

Targets (2):
- FLT1 (fms related receptor tyrosine kinase 1): Ki 3.98107 nM
- FLT3 (fms related receptor tyrosine kinase 3): Ki 7.94328 nM
